Set: Pons, behavioral state related
Species: Mus musculus (genes given as human orthologs)
Database: Harmonizome dataset Allen Brain Atlas Adult Mouse Brain Tissue Gene Expression Profiles
Set type: tissue
Association: gene-tissue associations by differential expression of gene across tissues
Measurement: gene expression by in situ hybridization

High expression (52):
- TUFM (Tu translation elongation factor, mitochondrial)
- SPTLC3 (serine palmitoyltransferase long chain base subunit 3)
- ALDOC (aldolase, fructose-bisphosphate C)
- CA13 (carbonic anhydrase 13)
- PTGER2 (prostaglandin E receptor 2)
- ADAMDEC1 (ADAM like decysin 1)
- KDM2B (lysine demethylase 2B)
- SLC17A8 (solute carrier family 17 member 8)
- RAB30 (RAB30, member RAS oncogene family)
- NR1H4 (nuclear receptor subfamily 1 group H member 4)
- PGGHG (protein-glucosylgalactosylhydroxylysine glucosidase)
- GSTM1 (glutathione S-transferase mu 1)
- USP39 (ubiquitin specific peptidase 39)
- TMPRSS12 (transmembrane serine protease 12)
- INSL6 (insulin like 6)
- FGD5 (FYVE, RhoGEF and PH domain containing 5)
- SEC24A (SEC24 homolog A, COPII component)
- PDGFRL (platelet derived growth factor receptor like)
- NECAP1 (NECAP endocytosis associated 1)
- C1QB (complement C1q B chain)
- EFCAB11 (EF-hand calcium binding domain 11)
- ARMCX6 (armadillo repeat containing X-linked 6)
- TFF3 (trefoil factor 3)
- TPH2 (tryptophan hydroxylase 2)
- PRDX2 (peroxiredoxin 2)
- PKMYT1 (protein kinase, membrane associated tyrosine/threonine 1)
- FNDC8 (fibronectin type III domain containing 8)
- SLC6A2 (solute carrier family 6 member 2)
- AP1G2 (adaptor related protein complex 1 subunit gamma 2)
- ZNF384 (zinc finger protein 384)
- PCMTD1 (protein-L-isoaspartate (D-aspartate) O-methyltransferase domain containing 1)
- GPR75 (G protein-coupled receptor 75)
- SLC22A3 (solute carrier family 22 member 3)
- KRT16 (keratin 16)
- DDX47 (DEAD-box helicase 47)
- TONSL (tonsoku like, DNA repair protein)
- ITPKC (inositol-trisphosphate 3-kinase C)
- FAM8A1 (family with sequence similarity 8 member A1)
- BAP1 (BRCA1 associated deubiquitinase 1)
- NAPSA (napsin A aspartic peptidase)
- COX14 (cytochrome c oxidase assembly factor COX14)
- AMBN (ameloblastin)
- TSSK4 (testis specific serine kinase 4)
- TTC23L (tetratricopeptide repeat domain 23 like)
- SAMD11 (sterile alpha motif domain containing 11)
- TRIM7 (tripartite motif containing 7)
- AKAP8 (A-kinase anchoring protein 8)
- REG3A (regenerating family member 3 alpha)
- RNF152 (ring finger protein 152)
- FKBP11 (FKBP prolyl isomerase 11)
- PLD1 (phospholipase D1)
- FGFR4 (fibroblast growth factor receptor 4)

Low expression (114):
- PRELID2 (PRELI domain containing 2)
- SLC66A1 (solute carrier family 66 member 1)
- CYP3A7 (cytochrome P450 family 3 subfamily A member 7)
- CCDC175 (coiled-coil domain containing 175)
- MERTK (MER proto-oncogene, tyrosine kinase)
- SERPINB9 (serpin family B member 9)
- CEP57L1 (centrosomal protein 57 like 1)
- CD84 (CD84 molecule)
- OR10P1 (olfactory receptor family 10 subfamily P member 1)
- FOXO1 (forkhead box O1)
- GNRH1 (gonadotropin releasing hormone 1)
- SYCP1 (synaptonemal complex protein 1)
- FRMD6 (FERM domain containing 6)
- IL18 (interleukin 18)
- FIGLA (folliculogenesis specific bHLH transcription factor)
- GTF2A1 (general transcription factor IIA subunit 1)
- COMMD1 (copper metabolism domain containing 1)
- SEPTIN12 (septin 12)
- ANG (angiogenin)
- P2RY1 (purinergic receptor P2Y1)
- RAB3D (RAB3D, member RAS oncogene family)
- PDZRN3 (PDZ domain containing ring finger 3)
- RCCD1 (RCC1 domain containing 1)
- ADAM20 (ADAM metallopeptidase domain 20)
- STKLD1 (serine/threonine kinase like domain containing 1)
- PTH (parathyroid hormone)
- UGT2B7 (UDP glucuronosyltransferase family 2 member B7)
- OBP2B (odorant binding protein 2B)
- PRR15L (proline rich 15 like)
- SLC22A16 (solute carrier family 22 member 16)
- GPR15 (G protein-coupled receptor 15)
- ALPK1 (alpha kinase 1)
- LYPD8 (LY6/PLAUR domain containing 8)
- DSC3 (desmocollin 3)
- ABCB7 (ATP binding cassette subfamily B member 7)
- MS4A2 (membrane spanning 4-domains A2)
- FBXO6 (F-box protein 6)
- SYT8 (synaptotagmin 8)
- MTARC2 (mitochondrial amidoxime reducing component 2)
- STAG3 (STAG3 cohesin complex component)
- LOC152586
- IL5 (interleukin 5)
- MNMIP1 (manchette microtubule inner protein 1)
- TNIK (TRAF2 and NCK interacting kinase)
- MGST2 (microsomal glutathione S-transferase 2)
- ITGAE (integrin subunit alpha E)
- CUZD1 (CUB and zona pellucida like domains 1)
- C19orf67 (chromosome 19 open reading frame 67)
- PLCB2 (phospholipase C beta 2)
- TAGLN2 (transgelin 2)
- LRRC8B (leucine rich repeat containing 8 VRAC subunit B)
- IL17RA (interleukin 17 receptor A)
- TMOD4 (tropomodulin 4)
- FMN1 (formin 1)
- SHC1 (SHC adaptor protein 1)
- DBX2 (developing brain homeobox 2)
- GDF2 (growth differentiation factor 2)
- GPR33 (G protein-coupled receptor 33)
- NLRP3 (NLR family pyrin domain containing 3)
- MCOLN2 (mucolipin TRP cation channel 2)
- PCDHGA4 (protocadherin gamma subfamily A, 4)
- IL23A (interleukin 23 subunit alpha)
- SLC22A1 (solute carrier family 22 member 1)
- VAX1 (ventral anterior homeobox 1)
- ACTRT3 (actin related protein T3)
- SPEF2 (sperm flagellar and cilia associated 2)
- IL17RE (interleukin 17 receptor E)
- ATP7A (ATPase copper transporting alpha)
- MAD2L2 (mitotic arrest deficient 2 like 2)
- SH2D6 (SH2 domain containing 6)
- FOXG1 (forkhead box G1)
- EGLN3 (egl-9 family hypoxia inducible factor 3)
- SERINC4 (serine incorporator 4)
- COX7A1 (cytochrome c oxidase subunit 7A1)
- TM9SF1 (transmembrane 9 superfamily member 1)
- CLDN19 (claudin 19)
- ZBTB37 (zinc finger and BTB domain containing 37)
- GFER (growth factor, augmenter of liver regeneration)
- SPMIP8 (sperm microtubule inner protein 8)
- CPED1 (cadherin like and PC-esterase domain containing 1)
- CCDC122 (coiled-coil domain containing 122)
- TOP2B (DNA topoisomerase II beta)
- TSPEAR (thrombospondin type laminin G domain and EAR repeats)
- SPIC (Spi-C transcription factor)
- CTRB2 (chymotrypsinogen B2)
- ZNF616 (zinc finger protein 616)
- FIRRM (FIGNL1 interacting regulator of recombination and mitosis)
- NRROS (negative regulator of reactive oxygen species)
- DYTN (dystrotelin)
- MTHFS (methenyltetrahydrofolate synthetase)
- IZUMO1R (IZUMO1 receptor, JUNO)
- ISLR2 (immunoglobulin superfamily containing leucine rich repeat 2)
- CST5 (cystatin D)
- CHST9 (carbohydrate sulfotransferase 9)
- ERBIN (erbb2 interacting protein)
- FXYD3 (FXYD domain containing ion transport regulator 3)
- KRT1 (keratin 1)
- SERPINA7 (serpin family A member 7)
- BAG4 (BAG cochaperone 4)
- SLAMF9 (SLAM family member 9)
- DPEP1 (dipeptidase 1)
- LAS1L (LAS1 like ribosome biogenesis factor)
- LSM6 (LSM6 homolog, U6 small nuclear RNA and mRNA degradation associated)
- BSX (brain specific homeobox)
- SLC16A8 (solute carrier family 16 member 8)
- DSG1 (desmoglein 1)
- DLC1 (DLC1 Rho GTPase activating protein)
- ARHGEF26 (Rho guanine nucleotide exchange factor 26)
- KCNK4 (potassium two pore domain channel subfamily K member 4)
- WFDC9 (WAP four-disulfide core domain 9)
- PCDH8 (protocadherin 8)
- PGK2 (phosphoglycerate kinase 2)
- CNOT8 (CCR4-NOT transcription complex subunit 8)
- MRC2 (mannose receptor C-type 2)
